Relations of Homo sapiens UBAP1 in MSigDB transcription factor motif sets, through Pathway Commons

UBAP1 has its expression controlled by ATF2; ATF3; E4F1; EBF2; MAZ; PITX2; SP1; SPZ1; VSX1; YY1.